# abnormality of the pulmonary vasculature

Organism: Homo sapiens
Source: Harmonizome dataset HPO Gene-Disease Associations
Set type: phenotype
Association: gene-phenotype associations by mapping disease genes to disease phenotypes
Measurement: association by data aggregation

Genes (142):
- A2ML1 (alpha-2-macroglobulin like 1)
- ABCD4 (ATP binding cassette subfamily D member 4)
- ACTA2 (actin alpha 2, smooth muscle)
- ACVRL1 (activin A receptor like type 1)
- ADAMTSL2 (ADAMTS like 2)
- AGGF1 (angiogenic factor with G-patch and FHA domains 1)
- AGPAT2 (1-acylglycerol-3-phosphate O-acyltransferase 2)
- ALMS1 (ALMS1 centrosome and basal body associated protein)
- ARHGAP31 (Rho GTPase activating protein 31)
- B3GLCT (beta 3-glucosyltransferase)
- BANF1 (barrier to autointegration nuclear assembly factor 1)
- BAZ1B (bromodomain adjacent to zinc finger domain 1B)
- BMPR2 (bone morphogenetic protein receptor type 2)
- BRAF (B-Raf proto-oncogene, serine/threonine kinase)
- BSCL2 (BSCL2 lipid droplet biogenesis associated, seipin)
- CACNA1D (calcium voltage-gated channel subunit alpha1 D)
- CAV1 (caveolin 1)
- CCDC22 (CCC complex scaffolding subunit CCDC22)
- CCN2 (cellular communication network factor 2)
- CCNQ (cyclin Q)
- CCR6 (C-C motif chemokine receptor 6)
- CHST3 (carbohydrate sulfotransferase 3)
- CLCN7 (Cl-/H+ antiporter 7)
- CLIP2 (CAP-Gly domain containing linker protein 2)
- COL1A1 (collagen type I alpha 1 chain)
- COL1A2 (collagen type I alpha 2 chain)
- COL3A1 (collagen type III alpha 1 chain)
- COX7B (cytochrome c oxidase subunit 7B)
- CRELD1 (CRELD disulfide isomerase 1)
- CRTAP (cartilage associated protein)
- DHCR24 (24-dehydrocholesterol reductase)
- DLL3 (delta like canonical Notch ligand 3)
- DOCK6 (dedicator of cytokinesis 6)
- EFEMP2 (EGF-like fibulin extracellular matrix protein 2)
- EIF2AK4 (eukaryotic translation initiation factor 2 alpha kinase 4)
- ELN (elastin)
- ENG (endoglin)
- EOGT (EGF domain specific O-linked N-acetylglucosamine transferase)
- FADD (Fas associated via death domain)
- FBLN5 (fibulin 5)
- FBN1 (fibrillin 1)
- FIG4 (FIG4 phosphoinositide 5-phosphatase)
- FLNA (filamin A)
- FOS (Fos proto-oncogene, AP-1 transcription factor subunit)
- FOXC2 (forkhead box C2)
- FOXF1 (forkhead box F1)
- GATA4 (GATA binding protein 4)
- GATA6 (GATA binding protein 6)
- GBA1 (glucosylceramidase beta 1)
- GDF1 (growth differentiation factor 1)
- GDF2 (growth differentiation factor 2)
- GJA1 (gap junction protein alpha 1)
- GPC6 (glypican 6)
- GTF2I (general transcription factor IIi)
- GTF2IRD1 (GTF2I repeat domain containing 1)
- HBB (hemoglobin subunit beta)
- HES7 (hes family bHLH transcription factor 7)
- HLA-B (major histocompatibility complex, class I, B)
- HLA-DRB1 (major histocompatibility complex, class II, DR beta 1)
- HSPG2 (heparan sulfate proteoglycan 2)
- IDUA (alpha-L-iduronidase)
- IFT43 (intraflagellar transport 43)
- IKBKG (inhibitor of nuclear factor kappa B kinase regulatory subunit gamma)
- IL12B (interleukin 12B)
- IRF5 (interferon regulatory factor 5)
- JAG1 (jagged canonical Notch ligand 1)
- JAK2 (Janus kinase 2)
- KAT6B (lysine acetyltransferase 6B)
- KIAA0319L (KIAA0319 like)
- KRAS (KRas proto-oncogene, GTPase)
- LFNG (LFNG O-fucosylpeptide 3-beta-N-acetylglucosaminyltransferase)
- LIFR (LIF receptor subunit alpha)
- LIMK1 (LIM domain kinase 1)
- LIPA (lipase A, lysosomal acid type)
- LTBP4 (latent transforming growth factor beta binding protein 4)
- MAP2K1 (mitogen-activated protein kinase kinase 1)
- MAP2K2 (mitogen-activated protein kinase kinase 2)
- MESP2 (mesoderm posterior bHLH transcription factor 2)
- MGP (matrix Gla protein)
- MITF (melanocyte inducing transcription factor)
- MLX (MAX dimerization protein MLX)
- MPL (MPL proto-oncogene, thrombopoietin receptor)
- MT-CO1 (mitochondrially encoded cytochrome c oxidase I)
- MT-CO2 (mitochondrially encoded cytochrome c oxidase II)
- MT-CO3 (mitochondrially encoded cytochrome c oxidase III)
- MT-ND1 (mitochondrially encoded NADH dehydrogenase 1)
- MT-ND4 (mitochondrially encoded NADH dehydrogenase 4)
- MT-ND5 (mitochondrially encoded NADH dehydrogenase 5)
- MT-ND6 (mitochondrially encoded NADH dehydrogenase 6)
- MT-TF (mitochondrially encoded tRNA phenylalanine)
- MT-TH (mitochondrially encoded tRNA histidine)
- MT-TL1 (mitochondrially encoded tRNA leucine 1 (UUA/G))
- MT-TQ (mitochondrially encoded tRNA glutamine)
- MT-TS1 (mitochondrially encoded tRNA serine 1 (UCN))
- MT-TS2 (mitochondrially encoded tRNA serine 2 (AGU/C))
- MT-TW (mitochondrially encoded tRNA tryptophan)
- MYH7 (myosin heavy chain 7)
- NAA10 (N-alpha-acetyltransferase 10, NatA catalytic subunit)
- NFIX (nuclear factor I X)
- NFU1 (NFU1 iron-sulfur cluster scaffold)
- NKX2-5 (NK2 homeobox 5)
- NOD2 (nucleotide binding oligomerization domain containing 2)
- NOTCH1 (notch receptor 1)
- NOTCH2 (notch receptor 2)
- NRAS (NRAS proto-oncogene, GTPase)
- PAX6 (paired box 6)
- PDSS1 (decaprenyl diphosphate synthase subunit 1)
- PIGL (phosphatidylinositol glycan anchor biosynthesis class L)
- PORCN (porcupine O-acyltransferase)
- PTPN11 (protein tyrosine phosphatase non-receptor type 11)
- RAF1 (Raf-1 proto-oncogene, serine/threonine kinase)
- RBPJ (recombination signal binding protein for immunoglobulin kappa J region)
- RFC2 (replication factor C subunit 2)
- RIT1 (Ras like without CAAX 1)
- SARS2 (seryl-tRNA synthetase 2, mitochondrial)
- SCARB2 (scavenger receptor class B member 2)
- SFTPA2 (surfactant protein A2)
- SFTPB (surfactant protein B)
- SHOC2 (SHOC2 leucine rich repeat scaffold protein)
- SLC2A10 (solute carrier family 2 member 10)
- SLC37A4 (solute carrier family 37 member 4)
- SMAD4 (SMAD family member 4)
- SMAD9 (SMAD family member 9)
- SNAI2 (snail family transcriptional repressor 2)
- SNX10 (sorting nexin 10)
- SOS1 (SOS Ras/Rac guanine nucleotide exchange factor 1)
- SOX10 (SRY-box transcription factor 10)
- STRA6 (signaling receptor and transporter of retinol STRA6)
- TBL2 (transducin beta like 2)
- TBX2 (T-box transcription factor 2)
- TBX4 (T-box transcription factor 4)
- TBX5 (T-box transcription factor 5)
- TCIRG1 (T cell immune regulator 1, ATPase H+ transporting V0 subunit a3)
- TGFBR1 (transforming growth factor beta receptor 1)
- TGFBR2 (transforming growth factor beta receptor 2)
- THPO (thrombopoietin)
- TNFSF11 (TNF superfamily member 11)
- WASHC5 (WASH complex subunit 5)
- WNT3 (Wnt family member 3)
- WRN (WRN RecQ like helicase)
- WT1 (WT1 transcription factor)
- ZEB2 (zinc finger E-box binding homeobox 2)

Link: http://compbio.charite.de/hpoweb/showterm?id=HP:0004930
